Organism: Homo sapiens
Source: DisGeNET, all sources
Class: Neoplastic Process

Score below 0.1, mostly text-mined (9):
- BRAF (B-Raf proto-oncogene, serine/threonine kinase)
- TG (thyroglobulin)
- PDGFRA (platelet derived growth factor receptor alpha)
- MS4A1 (membrane spanning 4-domains A1)
- LGALS1 (galectin 1)
- LGALS3 (galectin 3)
- NKX2-1 (NK2 homeobox 1)
- TPO (thyroid peroxidase)
- KRT20 (keratin 20)

Disease: Stage IV Thyroid Gland Papillary Carcinoma AJCC v7
UMLS: C0278851
